premature protein localization to medial cortex during vegetative growth
Schizosaccharomyces pombe, PomBase single-locus phenotype annotations

A cell phenotype observed in the vegetative growth phase of the life cycle in which the localization of a protein to the medial cortex begins earlier than normal.

Identifier: FYPO:0002874
Synonyms: advanced protein localization to medial cortex during vegetative growth; premature protein localisation to medial cortex during vegetative growth; premature protein localization to medial ring during vegetative growth
Parent terms: is a abnormal protein localization to medial cortex during vegetative growth

Genes whose perturbation gives this phenotype (4):
- cdc2 (cyclin-dependent protein kinase Cdk1/Cdc2): cdc2-as (amino_acid_mutation, Not assayed or wild type, microscopy) PMID:18303049
- mid1 (anillin-related medial ring protein Mid1): mid1-9A (amino_acid_mutation, Not assayed or wild type, microscopy) PMID:30853434
- cdc15 (F-BAR domain protein Cdc15): cdc15-27A (amino_acid_mutation, Not assayed or wild type, microscopy) PMID:31591131; cdc15-22A (amino_acid_mutation, Not assayed or wild type, microscopy) PMID:32101481
- myo2 (myosin II heavy chain myo2): myo2-tail (partial_amino_acid_deletion, Not assayed or wild type, microscopy) PMID:15184401
